Disease: primary ciliary dyskinesia 34
Species: Saccharomyces cerevisiae S288C
Database: Alliance of Genome Resources disease annotations
Description: A primary ciliary dyskinesia that is characterized by autosomal recessive inheritance with childhood onset of recurrent sinopulmonary infections and male infertility and has material basis in homozygous mutation in the DNAJB13 gene on chromosome 11q13.
Identifier: DOID:0110610
Synonyms: CILD34; CILIARY DYSKINESIA, PRIMARY, 34, WITHOUT SITUS INVERSUS
Parent terms: is a primary ciliary dyskinesia
Evidence codes: IEA electronic annotation

Associated genes (1):
- SIS1 (type II HSP40 co-chaperone SIS1): implicated via orthology, IEA based on DNAJB13 (Hsa)
